# biliary tract benign neoplasm

Organism: Rattus norvegicus
Source: Alliance of Genome Resources disease annotations
Evidence codes: IEA electronic annotation

A hepatobiliary benign neoplasm located in the biliary tract.

Associated genes (19):
- Mki67 (marker of proliferation Ki-67): marker via orthology, IEA based on MKI67 (Hsa)
- Muc5ac (mucin 5AC, oligomeric mucus/gel-forming): marker via orthology, IEA based on MUC5AC (Hsa)
- Ncam1 (neural cell adhesion molecule 1): implicated via orthology, IEA based on NCAM1 (Hsa) | marker via orthology, IEA based on NCAM1 (Hsa)
- Faslg (Fas ligand): marker via orthology, IEA based on FASLG (Hsa)
- Fscn1 (fascin actin-bundling protein 1): marker via orthology, IEA based on FSCN1 (Hsa)
- Mtap (methylthioadenosine phosphorylase): implicated via orthology, IEA based on MTAP (Hsa)
- Alb (albumin): implicated via orthology, IEA based on ALB (Hsa)
- Ctps1 (CTP synthase 1): marker via orthology, IEA based on CTPS1 (Hsa)
- Runx3 (RUNX family transcription factor 3): implicated via orthology, IEA based on RUNX3 (Hsa)
- Mgmt (O-6-methylguanine-DNA methyltransferase): marker via orthology, IEA based on MGMT (Hsa)
- Mdm2 (MDM2 proto-oncogene): marker via orthology, IEA based on MDM2 (Hsa)
- Il6 (interleukin 6): marker via orthology, IEA based on IL6 (Hsa)
- Met (MET proto-oncogene, receptor tyrosine kinase): marker via orthology, IEA based on MET (Hsa)
- Muc4 (mucin 4, cell surface associated): marker via orthology, IEA based on MUC4 (Hsa)
- Muc1 (mucin 1, cell surface associated): implicated via orthology, IEA based on MUC1 (Hsa)
- Asph (aspartate-beta-hydroxylase): marker via orthology, IEA based on ASPH (Hsa)
- Muc16 (mucin 16, cell surface associated): marker via orthology, IEA based on MUC16 (Hsa)
- Il4 (interleukin 4): implicated via orthology, IEA based on IL4 (Hsa)
- Hgf (hepatocyte growth factor): marker via orthology, IEA based on HGF (Hsa)

Further genes annotated to more specific terms (122):
Fgf2, Idh2, Pten, Mmp2, Mir155, Ugt1a9, Rac1, Nat2, Gstm2, LOC100911252, Ins2, Osbp2, Lrp1b, Ugt1a8, Cycs, Terc, Sox2, Rassf8, Socs3, Mir200b, Ugt1a7c, Gstm1, Gnas, Hsp90ab1, Mir21,
Apc, Runx1, Epo, Krt7, Bap1, Abcc2, Mmp9, Tnc, Muc6, Prrg4, Tep1, Prex2, Prss2, Cdkn2a, Idh1, Becn1, Panx2, Dact2, Nr1h4, Ptgs2, Gstp1, Il1r2, Thbs1, Tgfbr2, Osbpl7,
Cdkn2b, Muc5b, Wnt9a, Mir221, Sox17, Arid1a, Atg101, Foxp3, Ppial4d, Smad4, Ogg1, Ppp3ca, Nat1, Kras, Reg1a, Slc60a1, Pir, Alox5, Prss2l1, Slc7a5, Prss56, Muc3l1, Il4r, Pawr, Ppia,
Fas, Braf, Mthfr, Tgfb1, Apob, LOC102554637, Wdhd1, Rnf43, Kmt2c, Epor, Muc3a, Notch1, Fut1, Mir494, Ezh2, Prss3, Cycs-ps9, Tjp1, Fut2, Apoa1, Msln, Ttr, Nos2, Ins1, Adrb2,
Xpo1, Slc4a4, Anxa2, Try5, Tnfaip3, Cycsl2, Nat3, Mir192, Kit, Rnf39, Anxa8, Pbrm1, Lcn2, Mir152, Apoe, Mir31, Muc2, Hsp90aa1, Gata6, Try10, Hdac6, Tymp

Identifier: DOID:0050625
Synonyms: biliary tract neoplasms; extrahepatic bile duct neoplasm; neoplasm of extrahepatic bile ducts; tumor of the extrahepatic bile duct
Parent terms: is a hepatobiliary benign neoplasm; is a biliary tract disease
Child terms with annotated genes: common bile duct neoplasm (8); Bile Duct Neoplasms (139)
